Organism: Mus musculus (genes given as human orthologs)
Source: Harmonizome dataset ChEA Transcription Factor Targets 2022
Set type: transcription factor
Association: target gene-transcription factor associations from low-throughput or high-throughput transcription factor functional studies
Measurement: association by data aggregation

Genes (353):
CRLF3, PPARGC1A, MAP4K4, ATF6, ECHDC3, PDK4, PER1, CAPN8, MLF2, TM6SF2, PTBP1, SLC39A7, KNG1, C3, TM4SF4, SPP2, ADAMTS6, GCLM, NFE2L1, E2F3, CRADD, MARVELD1, RNMT, MAT1A, FANCA,
TTR, COBL, NR0B2, SLC25A15, LZTS2, GPX7, INSIG2, RXRB, KIFC3, BSG, SERPINC1, ARHGAP12, MAB21L2, ASGR1, PTDSS2, FNDC4, NFIL3, NAT2, CRAT, SLC40A1, CPN1, SIRT3, EIF4EBP3, DPAGT1, EXT1,
CES3, TTPA, HSD17B2, CS, MYD88, ABCG5, MGST1, ASS1, NGEF, NRIP1, DHRS7, RNF5, HAL, GPLD1, MME, RCHY1, ASGR2, PIM3, PDHA1, ARHGEF19, TNFAIP2, CYP27A1, SLC39A8, LIMS2, AKT2,
SEPHS2, DAP, SAA4, SH3GLB1, ETFA, DPP4, FABP9, NQO2, PCK1, QPRT, HYAL1, OXA1L, ZHX3, TFF3, PCMT1, SH3BP5, NR1H4, CITED2, PROZ, PLA2G6, PROS1, CRP, STAT2, SLC17A1, SDS,
ABCD2, IRF2BP2, GPR37L1, GNPNAT1, SOD1, CHD1L, WEE1, FGB, ADRA1B, SLC38A3, IKBKG, PROC, SIRT7, PLSCR2, CYP26A1, MTUS1, BCL6, PPARA, STAT3, ECHS1, OPTN, CPB2, SPO11, NT5E, SEMA4G,
ITIH1, MRPL43, GDF15, PLG, CXCL12, APOF, ACLY, AFP, DDIT3, DFFA, CISH, BMP2K, THAP1, PPIA, C1QTNF6, RPL15, CTSB, CD81, DNASE2B, SORD, COX7A2L, EEF1B2, VPREB3, RABGGTB, CYP2R1,
FMO2, CPT1A, PHF5A, LIPC, DSC2, GPT2, SMOC1, NDRG2, LCAT, TMEM14C, KMO, MTHFD1, CRYBB3, SERPINA6, SEC14L2, SULT1A1, PSMD13, PDCL3, FGG, GRHPR, HAGH, PDE4C, GNGT1, PLRG1, MUC1,
SLC26A8, SERPINA11, RORC, CYP17A1, GALM, MAP2K7, PSEN2, CERK, NKIRAS1, KHK, AS3MT, HABP2, ALDH2, P2RY2, SEMA4A, PICALM, RWDD3, SLC12A4, RB1CC1, ACOX1, GSTA1, IDH1, SERF2, MKLN1, NEK8,
CHD3, PPP1R3B, ABCG8, CRIP2, NNMT, PAWR, DDC, KIFC1, FRAT1, SPRY4, SERPIND1, HEY2, ACOX2, KIF1B, SLC29A1, LSM10, LYN, ERN1, PCTP, LITAF, OSBPL1A, MOCS2, KCTD15, MAPK14, PSMB10,
APOA2, KYNU, SEC14L4, NAGS, ACSL5, FGL1, DEDD, ITIH2, RABEP1, NDUFS1, ACTB, TEC, ABHD2, PI4K2A, EFNA1, LGI4, PEX14, SNAI3, RNPEP, ETFB, AKAP1, MKNK2, ARHGEF12, GATA6, TRIM11,
C9, AHCYL1, BNIP1, RAP1A, MYBBP1A, PRDX6, RPL3, ICAM4, NUDT12, FBXO31, EHHADH, BPHL, RAPSN, PLK3, LRG1, SLC35D1, GNS, SAA1, FBF1, ICAM5, SLPI, PSMC4, TAT, EMILIN1, MOCS1,
UBE2R2, FXYD7, CENPA, EEF2, GOT1, ARRDC4, ETNK2, LGALS9, SLC16A10, LRP1, LEAP2, PTGDS, LECT2, DHCR24, PIM1, AGPAT1, NFIC, XBP1, POLRMT, PANK1, GJB1, SDC4, GMFB, PAH, SLC22A6,
GOT2, ABCB6, SLC20A2, SDSL, SPAM1, PCCA, NUDT7, IFRD2, PELO, RRBP1, UBB, ASPA, SH2D4A, STUB1, CPEB4, FKBP4, GNMT, GPAM, GPRC5C, B2M, CXCL1, DUSP12, ABCB11, SLC35A5, EI24,
LNX2, IGFBP1, CRY1, EPAS1, PRKAA2, DUSP16, BIRC5, GBA1LP, NR1I3, SLC19A2, CBS, FAAH, ACAA2, CHUK, CXCL9, AHCY, SOX7, EDEM1, ACO2, UMPS, COXFA4, SLC22A4, PIK3AP1, GCAT, TREH,
HGD, PCSK4, SLC16A6

Set: ESR1-17901129-LIVER-MOUSE
Study: PMID:17901129
